4 iron, 4 sulfur cluster binding
Arabidopsis thaliana, Gene Ontology annotations

Binding to a 4 iron, 4 sulfur (4Fe-4S) cluster; this cluster consists of four iron atoms, with the inorganic sulfur atoms found between the irons and acting as bridging ligands.

Identifier: GO:0051539
Synonyms: 4 Fe 4 S cluster binding; 4 iron, 4 sulphur cluster binding; 4Fe-4S cluster binding; iron-sulfur cluster 4Fe-4S binding; iron-sulphur cluster 4Fe-4S binding; tetrairon tetrasulfide cluster binding
Parent terms: is a iron-sulfur cluster binding
Aspect: molecular function
Evidence codes: IBA biological aspect of ancestor; IDA direct assay; IEA electronic annotation; ISS sequence or structural similarity

Genes annotated directly (5):
- HDS (4-hydroxy-3-methylbut-2-enyl diphosphate synthase): enables, IDA PMID:15650872; IEA
- QS (quinolinate synthase): enables, IDA PMID:17452319; IEA
- AT2G04700 (ferredoxin thioredoxin reductase catalytic beta chain family protein): enables, ISS
- AT5G18400 (Cytokine-induced anti-apoptosis inhibitor 1, Fe-S biogenesi): enables, IDA PMID:23754812
- AT5G63290 (Radical SAM superfamily protein): enables, IEA; IBA

Genes annotated directly: enables, IEA (24):
AT1G16700, AT1G60230, AT1G72090, AT1G75200, AT1G79010, AT2G39670, AT3G19630, AT4G36390, AT5G08415, AT5G11770, ATNTH1, CI51, CNX2, DME, DML1, DML2, IIL1, LIP1, NBP35, ndhI, ndhK, NTH2, psaC, SIR

Genes annotated directly: enables, IBA (11):
ACO1, ACO2, ACO3, AT5G03905, HCF101, INDH, NFU1, NFU2, NFU3, NFU4, NFU5
